# C1orf52

Organism: Homo sapiens
Source: Harmonizome dataset Pathway Commons Protein-Protein Interactions
Set type: interacting protein
Association: protein-protein associations from low-throughput or high-throughput protein-protein interaction data
Measurement: association by data aggregation

chromosome 1 open reading frame 52.  (NCBI Entrez Gene Database, 148423)

Genes (24):
- AHSG (alpha 2-HS glycoprotein)
- ANAPC1 (anaphase promoting complex subunit 1)
- ANAPC4 (anaphase promoting complex subunit 4)
- ANAPC5 (anaphase promoting complex subunit 5)
- ANAPC7 (anaphase promoting complex subunit 7)
- BCLAF1 (BCL2 associated transcription factor 1)
- BUB1B (BUB1 mitotic checkpoint serine/threonine kinase B)
- CDC20 (cell division cycle 20)
- CDC23 (cell division cycle 23)
- CDC26 (cell division cycle 26)
- CDC27 (cell division cycle 27)
- DNAJA1 (DnaJ heat shock protein family (Hsp40) member A1)
- ETS1 (ETS proto-oncogene 1, transcription factor)
- INSR (insulin receptor)
- KIF20A (kinesin family member 20A)
- KNSTRN (kinetochore localized astrin (SPAG5) binding protein)
- MAD1L1 (mitotic arrest deficient 1 like 1)
- MAD2L1 (mitotic arrest deficient 2 like 1)
- NFKB1 (nuclear factor kappa B subunit 1)
- NUDT5 (nudix hydrolase 5)
- RCN1 (reticulocalbin 1)
- TOR1AIP1 (torsin 1A interacting protein 1)
- TUBG1 (tubulin gamma 1)
- UBC (ubiquitin C)

Link: http://www.ncbi.nlm.nih.gov/gene/148423
